Organism: Mus musculus
Source: Gene Ontology annotations
Aspect: biological process
Evidence codes: IMP mutant phenotype

Genes annotated directly (1):
- Lypd4 (Ly6/Plaur domain containing 4): acts upstream of or within, IMP PMID:32040177

GO term: sperm migration through the uterotubal junction
The controlled self-propelled movement of a sperm cell from the uterus through the uterotubal junction (UTJ) into the oviduct, where interaction between the sperm and the UTJ acts as a major selective barrier for sperm, allowing only living, motile, uncapacitated, morphologically normal sperm with intact acrosomes to pass from the uterus into the oviduct.
Identifier: GO:0160131
Synonyms: sperm migration from the uterus to the oviduct
Parent terms: is a cell migration; part of multicellular organismal reproductive process
